Organism: Drosophila melanogaster
Source: Gene Ontology annotations
Aspect: molecular function
Evidence codes: IBA biological aspect of ancestor; IEA electronic annotation; IMP mutant phenotype

Genes annotated directly (1):
- ptc (patched): enables, IMP PMID:8898207; IEA; IBA

GO term: hedgehog receptor activity
Combining with a member of the hedgehog protein family and transmitting the signal across the membrane to initiate a change in cell activity.
Identifier: GO:0008158
Synonyms: patched activity
Parent terms: is a transmembrane signaling receptor activity
